Organism: Homo sapiens
Source: Gene Ontology annotations
Aspect: cellular component
Evidence codes: IBA biological aspect of ancestor; IDA direct assay; IEA electronic annotation; IMP mutant phenotype; ISS sequence or structural similarity

Genes annotated directly (45):
- WDR90 (WD repeat domain 90): located in, IDA PMID:32946374; IEA
- CEP290 (centrosomal protein 290): is active in, IBA | located in, IDA PMID:22797915; IDA (part of retinal pigment epithelial cell) PMID:23943788; IEA
- BBS4 (Bardet-Biedl syndrome 4): located in, IDA PMID:15107855; IDA (part of retinal pigment epithelial cell) PMID:23943788; IDA PMID:24550735; IEA
- LRRC49 (leucine rich repeat containing 49): located in, IDA PMID:26638075; IEA
- SSX2IP (SSX family member 2 interacting protein): is active in, IBA | located in, IDA; IDA PMID:23816619; IDA PMID:24356449; IEA
- HOOK3 (hook microtubule tethering protein 3): located in, IDA; IEA
- KNSTRN (kinetochore localized astrin (SPAG5) binding protein): is active in, IBA | located in, IDA
- OFD1: located in, ISS; IEA
- C2CD3 (C2 domain containing 3 centriole elongation regulator): is active in, IBA | located in, IDA PMID:24997988; IEA
- FLOT1 (flotillin 1): located in, IDA PMID:18000879
- DZIP1 (DAZ interacting zinc finger protein 1): located in, IDA PMID:27979967; IEA
- CFAP263 (cilia and flagella associated protein 263): located in, IMP PMID:25074808; IEA
- SPAG5 (sperm associated antigen 5): located in, IMP PMID:26297806; IEA
- TEX9 (testis expressed 9): located in, IDA PMID:26638075; IEA
- PCNT (pericentrin): located in, IDA PMID:22797915
- KRT18 (keratin 18): located in, IDA PMID:18000879
- ALDOB (aldolase, fructose-bisphosphate B): located in, IDA PMID:18000879; IEA
- KIAA0753 (KIAA0753): is active in, IBA | located in, IDA PMID:26297806; IEA
- CEP20 (centrosomal protein 20): located in, IDA; IDA PMID:15616553; IEA
- FAM184A (family with sequence similarity 184 member A): located in, IDA; IDA PMID:33957083; IEA
- CCDC14 (coiled-coil domain containing 14): is active in, IBA | located in, IDA; IDA PMID:26297806; IEA
- SAXO6 (stabilizer of axonemal microtubules 6): is active in, IBA | located in, IDA
- PAX2 (paired box 2): located in, IDA PMID:18000879
- PIBF1 (progesterone immunomodulatory binding factor 1): located in, IDA; IDA PMID:21224392; IEA
- MIB1 (MIB E3 ubiquitin protein ligase 1): located in, IDA; IEA
- WDR62 (WD repeat domain 62): is active in, IBA | located in, IDA
- CCDC61 (coiled-coil domain containing 61): located in, IDA PMID:30354798; IDA PMID:31789463; IEA
- PCM1 (pericentriolar material 1): is active in, IDA PMID:34782749; IBA | located in, IDA; IDA PMID:15616553; IDA PMID:17574030; IDA PMID:20719959; 3 more
- CFAP53 (cilia and flagella associated protein 53): located in, IDA PMID:26538025; IEA
- PARD6A (par-6 family cell polarity regulator alpha): located in, IDA PMID:20719959; IEA
- EXOC7 (exocyst complex component 7): located in, IDA PMID:18000879
- CSTPP1: is active in, IDA PMID:34782749 | located in, IDA PMID:26638075; IEA
- CEP131 (centrosomal protein 131): is active in, IBA | located in, IDA; IDA PMID:22797915; IDA PMID:24550735; IDA PMID:26297806; 2 more
- TBC1D31 (TBC1 domain family member 31): located in, IDA PMID:26638075; IDA PMID:33934390; IEA
- ODF2L (outer dense fiber of sperm tails 2 like): located in, IDA PMID:28775150; IEA
- CCDC18 (coiled-coil domain containing 18): is active in, IBA | located in, IDA PMID:26638075; IEA
- ZMYND10 (zinc finger MYND-type containing 10): is active in, IBA | located in, ISS; IEA
- CCDC57 (coiled-coil domain containing 57): is active in, IBA | located in, IDA PMID:32402286; IEA
- CEP72 (centrosomal protein 72): is active in, IBA | located in, IDA; IDA PMID:26297806; IEA
- CCDC66 (coiled-coil domain containing 66): located in, IDA; IDA PMID:26638075; IDA PMID:28235840; IDA PMID:35849559; 2 more
- PJA2 (praja ring finger ubiquitin ligase 2): located in, IDA PMID:33934390
- BBS9 (Bardet-Biedl syndrome 9): located in, IDA (part of retinal pigment epithelial cell) PMID:23943788; IEA
- MCRS1 (microspherule protein 1): located in, IDA PMID:27263857; IEA
- CCDC13 (coiled-coil domain containing 13): is active in, IBA | located in, IDA PMID:24816561; IEA
- CCDC112 (coiled-coil domain containing 112): located in, IDA PMID:26638075; IEA

Genes annotated directly: located in, IDA (25):
- CENPU (centromere protein U)
- CEP68 (centrosomal protein 68)
- CYLD (CYLD lysine 63 deubiquitinase)
- FNIP2 (folliculin interacting protein 2)
- IFT74 (intraflagellar transport 74)
- KATNA1 (katanin catalytic subunit A1)
- KIRREL2 (kirre like nephrin family adhesion molecule 2)
- MAP3K11 (mitogen-activated protein kinase kinase kinase 11)
- MICALL1 (MICAL like 1)
- NEK1 (NIMA related kinase 1)
- NEK6 (NIMA related kinase 6)
- NR0B1 (nuclear receptor subfamily 0 group B member 1)
- PATJ (PATJ crumbs cell polarity complex component)
- PIK3R5 (phosphoinositide-3-kinase regulatory subunit 5)
- PRKCQ (protein kinase C theta)
- PTPN20 (protein tyrosine phosphatase non-receptor type 20)
- RAB11A (RAB11A, member RAS oncogene family)
- RASSF7 (Ras association domain family member 7)
- SPAG9 (sperm associated antigen 9)
- TACC3 (transforming acidic coiled-coil containing protein 3)
- TLN1 (talin 1)
- TMEM63A (transmembrane protein 63A)
- TRAPPC14 (trafficking protein particle complex subunit 14)
- TRAT1 (T cell receptor associated transmembrane adaptor 1)
- TUBG2 (tubulin gamma 2)

Genes annotated directly: located in, IEA (12):
- BBS1 (Bardet-Biedl syndrome 1)
- BBS2 (Bardet-Biedl syndrome 2)
- BBS5 (Bardet-Biedl syndrome 5)
- BBS7 (Bardet-Biedl syndrome 7)
- CCDC15 (coiled-coil domain containing 15)
- CEP63 (centrosomal protein 63)
- PLK1 (polo like kinase 1)
- SDCCAG8 (SHH signaling and ciliogenesis regulator SDCCAG8)
- TPGS1 (tubulin polyglutamylase complex subunit 1)
- TPGS2 (tubulin polyglutamylase complex subunit 2)
- TTC8 (tetratricopeptide repeat domain 8)
- WRAP73 (WD repeat containing, antisense to TP73)

GO term: centriolar satellite
A small (70-100 nm) cytoplasmic granule that contains a number of centrosomal proteins; centriolar satellites traffic toward microtubule minus ends and are enriched near the centrosome.
Identifier: GO:0034451
Parent terms: is a cellular anatomical structure; part of centrosome
